# Ovary OVCAR-5 BTO:0001870 OVCAR5 NCI60

Organism: Homo sapiens
Source: Enrichr library ProteomicsDB 2020
Set type: proteins with high abundance in a cell line or tissue by mass spectrometry
Resource: https://www.proteomicsdb.org/

Genes (197):
ABI2, ACY1, ADAT1, AGR2, AHDC1, AHR, AKR1B10, ALDH1A3, ALDH1L1, ALDH3A1, ANAPC13, ANKMY2, ANKRD40, ANKRD54, ANXA1, ANXA4, AP1S3, AP3M2, AP4S1, APOBEC3B, ARHGAP23, ARHGAP26, ARHGAP39, ATIC, ATOX1,
BACH1, BAG4, BAIAP2, BARD1, BCAS1, BCOR, BRD1, C19orf33, CALB2, CASP8, CASZ1, CD109, CHKA, CP, CRIPT, CRKL, CROCC, CSPP1, CTNND1, CYTH3, DCAF5, DDHD2, DOCK9, DTWD1, DVL3,
DYNC1I1, EHD1, EIF4EBP1, EPC1, EPS8L1, EPS8L2, EVI5, EVPL, EXPH5, EZR, FAAP100, FBXL18, FBXO11, FCER1G, FEZ2, FLNB, FMN1, FNTB, GALE, GDA, GNE, GTF2IRD1, HEXIM2, ICA1, IDH1,
IFITM3, IFT20, IGF2BP2, IGF2BP3, INPP4B, IRS1, ITGB8, JMJD7, KBTBD2, KBTBD4, KDM6A, KRT19, KRT20, KRT23, KRT7, KRT8, LARP6, LASP1, LATS1, LCN2, LGALS3BP, LMO7, LMTK2, LPIN2, LPP,
LRP10, LRRC20, LYST, MAML1, MANSC1, MICALL2, MPLKIP, MPRIP, MVP, MYO19, MYO5C, NAA38, NAPRT, NCAPH2, NDEL1, NME2, NQO1, NTAQ1, NUDCD1, PAK2, PARD6B, PCGF3, PCGF5, PDLIM5, PEG10,
PHF12, PHF21A, PHLDA1, PHLDA2, PLAT, PLEKHA7, PLXNA2, PMM1, PMS2P11, POLI, PPL, PPP1R14C, PRKAB1, PRKCZ, PSMB3, PSMC5, PSME1, PURA, RASA1, RASSF7, RBM23, RBP1, REST, RGL2, RIN1,
S100P, SACK1H, SAV1, SCEL, SCIN, SDCBP, SEPTIN10, SH2D3A, SHROOM1, SIX4, SLC7A6OS, SMAD3, SNCG, SNX14, SPA17, SPATS2L, SQSTM1, SREBF2, SSH3, STK25, STK3, STK39, TBX3, TGM2, TJP3,
TMOD3, TMSB4X, TNFAIP2, TNRC18, TNRC6C, TNS3, TOM1L1, TPCN1, TRERF1, TRIM16, TRIM44, TRIP11, TRMT61A, TTC21B, TYW5, UACA, USP40, WDR20, WWC1, XDH, ZBTB2, ZNF703
